Organism: Homo sapiens
Source: Orphanet rare diseases and associated genes

Associated genes (1):
- RYR1 (ryanodine receptor 1): major susceptibility factor, PMID:23628358

Disease: Exercise-induced malignant hyperthermia
A rare disease with malignant hyperthermia characterized by exercise-induced life-threatening hyperthermia with a body temperature over 40°C and signs of encephalopathy ranging from confusion to convulsions or coma. Incidence increases with rising ambient temperature and relative humidity. Manifestations may include rhabdomyolysis (presenting with myalgia, muscle weakness, and myoglobinuria), tachycardia, and in severe cases multiorgan failure.
Identifier: ORPHA:466650
Parent terms: is a Rare disease with malignant hyperthermia
